Anguilla reinhardtii: curated Gene Ontology annotations
Source: UniProt-GOA
Evidence codes: ISS sequence or structural similarity

mitochondrial inner membrane (cellular component, GO:0005743)
- mt-cyb (Cytochrome b): located in, ISS
